GO term: mitotic chromosome movement towards spindle pole
Species: Saccharomyces cerevisiae S288C
Database: Gene Ontology annotations
Description: The cell cycle process in which the directed movement of chromosomes from the center of the spindle towards the spindle poles occurs. This mediates by the shortening of microtubules attached to the chromosomes, during mitosis.
Identifier: GO:0007079
Synonyms: chromosome migration to spindle pole during mitosis; chromosome movement towards spindle pole during mitosis; mitotic chromosome movement to spindle pole; mitotic sister chromosome movement towards spindle pole; sister chromosome movement towards spindle pole during mitosis
Parent terms: is a chromosome movement towards spindle pole; is a mitotic cell cycle process; part of mitotic sister chromatid segregation
Aspect: biological process
Evidence codes: IBA biological aspect of ancestor; IEA electronic annotation; IMP mutant phenotype

Genes annotated directly (1):
- KIP3 (tubulin-dependent ATPase KIP3): acts upstream of or within, IMP PMID:16533946 | involved in, IBA; IEA
